# neurotoxicity

Organism: Homo sapiens
Source: Harmonizome dataset GeneRIF Biological Term Annotations
Set type: biological term
Association: gene-biological term associations from literature-supported statements describing functions of genes
Measurement: association by literature curation

Genes (86):
- SLC2A1 (solute carrier family 2 member 1)
- CD38 (CD38 molecule)
- DLG4 (discs large MAGUK scaffold protein 4)
- TNFSF10 (TNF superfamily member 10)
- IL3 (interleukin 3)
- SEPTIN5 (septin 5)
- ABCB1 (ATP binding cassette subfamily B member 1)
- DRD2 (dopamine receptor D2)
- MAPK11 (mitogen-activated protein kinase 11)
- SLC22A4 (solute carrier family 22 member 4)
- IFNG (interferon gamma)
- CYP3A4 (cytochrome P450 family 3 subfamily A member 4)
- FGFR2 (fibroblast growth factor receptor 2)
- BDNF (brain derived neurotrophic factor)
- SNCA (synuclein alpha)
- PDGFB (platelet derived growth factor subunit B)
- MMP3 (matrix metallopeptidase 3)
- SLC1A2 (solute carrier family 1 member 2)
- SEPTIN4 (septin 4)
- TARDBP (TAR DNA binding protein)
- AVP (arginine vasopressin)
- HSPA9 (heat shock protein family A (Hsp70) member 9)
- BCL2L11 (BCL2 like 11)
- HSF1 (heat shock transcription factor 1)
- HTT (huntingtin)
- ALDH2 (aldehyde dehydrogenase 2 family member)
- PRNP (prion protein (Kanno blood group))
- TRPC1 (transient receptor potential cation channel subfamily C member 1)
- MAPT (microtubule associated protein tau)
- STAT3 (signal transducer and activator of transcription 3)
- CYP3A5 (cytochrome P450 family 3 subfamily A member 5)
- NFE2L2 (NFE2 like bZIP transcription factor 2)
- PTGS2 (prostaglandin-endoperoxide synthase 2)
- VCP (valosin containing protein)
- PRKN (parkin RBR E3 ubiquitin protein ligase)
- BCHE (butyrylcholinesterase)
- GSTP1 (glutathione S-transferase pi 1)
- TXN (thioredoxin)
- OPTN (optineurin)
- AHR (aryl hydrocarbon receptor)
- HSPG2 (heparan sulfate proteoglycan 2)
- NGFR (nerve growth factor receptor)
- BCL2 (BCL2 apoptosis regulator)
- GLRX (glutaredoxin)
- HIF1A (hypoxia inducible factor 1 subunit alpha)
- HSPD1 (heat shock protein family D (Hsp60) member 1)
- KCNA3 (potassium voltage-gated channel subfamily A member 3)
- EPO (erythropoietin)
- MMP1 (matrix metallopeptidase 1)
- PARK7 (Parkinsonism associated deglycase)
- CDK5R1 (cyclin dependent kinase 5 regulatory subunit 1)
- BCL2L1 (BCL2 like 1)
- SOD1 (superoxide dismutase 1)
- CDK5 (cyclin dependent kinase 5)
- SELENOP (selenoprotein P)
- GLUD1 (glutamate dehydrogenase 1)
- F2R (coagulation factor II thrombin receptor)
- RUMY1 (regulator of UNG2 and MKLN1 interacting yippee protein 1)
- MEF2D (myocyte enhancer factor 2D)
- MAP2 (microtubule associated protein 2)
- CLIC1 (CLIC family member 1)
- APP (amyloid beta precursor protein)
- IL1B (interleukin 1 beta)
- IL18 (interleukin 18)
- GLS (glutaminase)
- CYP2C8 (cytochrome P450 family 2 subfamily C member 8)
- RUMY2 (RUMY family member 2)
- HYOU1 (hypoxia up-regulated 1)
- CYBB (cytochrome b-245 beta chain)
- GRIA2 (glutamate ionotropic receptor AMPA type subunit 2)
- KCNN3 (potassium calcium-activated channel subfamily N member 3)
- TTR (transthyretin)
- BAX (BCL2 associated X, apoptosis regulator)
- ERCC1 (ERCC excision repair 1, endonuclease non-catalytic subunit)
- ITGA2 (integrin subunit alpha 2)
- TOMM40 (translocase of outer mitochondrial membrane 40)
- UCP2 (uncoupling protein 2)
- MAPK10 (mitogen-activated protein kinase 10)
- TFEB (transcription factor EB)
- FYN (FYN proto-oncogene, Src family tyrosine kinase)
- FGF1 (fibroblast growth factor 1)
- ZC3H14 (zinc finger CCCH-type containing 14)
- FAS (Fas cell surface death receptor)
- SIGLEC11 (sialic acid binding Ig like lectin 11)
- LRRK2 (leucine rich repeat kinase 2)
- TCN2 (transcobalamin 2)
